Leptonychotes weddellii: curated Gene Ontology annotations
Source: UniProt-GOA
Evidence codes: ISS sequence or structural similarity

positive regulation of cholesterol efflux (biological process, GO:0010875)
- APOA1 (Apolipoprotein A-I): involved in, ISS

positive regulation of phagocytosis (biological process, GO:0050766)
- APOA2 (Apolipoprotein A-II): involved in, ISS
- APOA1: involved in, ISS

positive regulation of phospholipid efflux (biological process, GO:1902995)
- APOA1: involved in, ISS

protein stabilization (biological process, GO:0050821)
- APOA2: involved in, ISS
- APOA1: involved in, ISS

NADH dehydrogenase (ubiquinone) activity (molecular function, GO:0008137)
- MT-ND4L (NADH-ubiquinone oxidoreductase chain 4L): enables, ISS

protein homodimerization activity (molecular function, GO:0042803)
- APOA1: enables, ISS

early endosome (cellular component, GO:0005769)
- APOA5 (Apolipoprotein A-V): located in, ISS

extracellular region (cellular component, GO:0005576)
- APOA2: located in, ISS
- APOA4 (Apolipoprotein A-IV): located in, ISS
- APOC2 (Apolipoprotein C-II): located in, ISS
- APOA1: located in, ISS
- APOA5: located in, ISS
- APOC1 (Apolipoprotein C-I): located in, ISS

late endosome (cellular component, GO:0005770)
- APOA5: located in, ISS

mitochondrial inner membrane (cellular component, GO:0005743)
- MT-ND4L: located in, ISS
- MT-CYB (Cytochrome b): located in, ISS

respiratory chain complex I (cellular component, GO:0045271)
- MT-ND4L: part of, ISS
